# {rheumatoid arthritis, susceptibility to}

Organism: Homo sapiens
Source: Harmonizome dataset OMIM Gene-Disease Associations
Set type: phenotype
Association: gene-phenotype associations by literature evidence for phenotype-causing gene mutations
Measurement: association by literature curation

Genes (7):
- PTPN22 (protein tyrosine phosphatase non-receptor type 22)
- HLA-DRB1 (major histocompatibility complex, class II, DR beta 1)
- CIITA (class II major histocompatibility complex transactivator)
- PADI4 (peptidyl arginine deiminase 4)
- CD244 (CD244 molecule)
- SLC22A4 (solute carrier family 22 member 4)
- NFKBIL1 (NFKB inhibitor like 1)

Link: http://www.omim.org/entry/180300
